Organism: Arabidopsis thaliana
Source: Gene Ontology annotations
Aspect: cellular component
Evidence codes: IEA electronic annotation

Genes annotated directly (1):
- COS1: part of, IEA

GO term: riboflavin synthase complex
An flavoprotein that catalyzes the reaction the breakdown of dimethyl(ribityl)lumazine to form riboflavin and ribitylamino-amino-dihydroxypyrimidine.
Identifier: GO:0009349
Parent terms: is a transferase complex
